MP:0013239 impaired skeletal muscle regeneration
Mus musculus, Enrichr library MGI Mammalian Phenotype 2017

Set type: genes associated with a phenotype

Genes (9):
Naca, Wfikkn2, Ifng, Foxj3, Kdm6a, Trim32, Cebpb, Lemd2, Plau
